mmu-miR-6354
Mus musculus, DIANA-TarBase v9

Targets supported by HITS-CLIP (8):
Cmtm4, Edem1, Eif3c, Nup210, Plec, Stk40, Tmsb4x, Zbtb10
